# protein C inhibitor-thrombin complex

Organism: Rattus norvegicus
Source: Gene Ontology annotations
Aspect: cellular component
Evidence codes: ISO sequence orthology

A heterodimeric protein complex that contains protein C inhibitor (SERPINA5) and thrombin (F2); formation of the complex inhibits the serine protease activity of thrombin.

Genes annotated directly (1):
- Serpina5 (serpin family A member 5): part of, ISO

Identifier: GO:0036028
Synonyms: PCI-thrombin complex; plasma serine protease inhibitor-thrombin complex; protein C inhibitor-coagulation factor II complex; protein C inhibitor-F2 complex; serpin A5-thrombin complex; SERPINA5-thrombin complex
Parent terms: is a serine protease inhibitor complex
